Gene set: TJP1
Species: Homo sapiens
Database: Enrichr library BioPlex 2017
Set type: proteins that physically interact with the named protein or belong to its complex
Resource: http://bioplex.hms.harvard.edu/

Genes (10):
CRYBA4 DEFA1 SUN2 CCDC102B IFI30 UQCRB CGN RNF166 MAGIX KBTBD7
